Organism: Rattus norvegicus
Source: miEAA, miRWalk GO mature

microRNAs (5):
- rno-miR-290
- rno-miR-29a-3p
- rno-miR-29b-3p
- rno-miR-29c-3p
- rno-miR-499-5p

microRNA set: GO0048741 skeletal muscle fiber development
